Compound: armodafinil
Species: Homo sapiens
Database: DrugCentral

Targets (6):
- ADRA1B (adrenoceptor alpha 1B): gpcr
- CYP1A2 (cytochrome P450 family 1 subfamily A member 2): enzyme
- CYP2C19 (cytochrome P450 family 2 subfamily C member 19): enzyme
- DRD2 (dopamine receptor D2): pEC50 6.921; gpcr
- DRD3 (dopamine receptor D3): pKi 4.41; gpcr
- SLC6A3 (solute carrier family 6 member 3): inhibitor; mechanism of action; pIC50 5.497; transporter
